GO term: transcription pausing by RNA polymerase II
Species: Canis lupus familiaris
Database: Gene Ontology annotations
Description: A transcription halt following transcription initiation but prior to elongation, during which RNA polymerase II pauses approximately 20-60 nucleotides downstream of the transcriptional start site before proceeding into productive elongation. Transcription pausing starts following phosphorylation of the C-terminal domain (CTD) of RNA polymerase II subunit POLR2A at Ser-5 and stops following phosphorylation of POLR2A by the P-TEFb complex.
Identifier: GO:0160239
Synonyms: promoter proximal pausing by RNA polymerase II
Parent terms: is a RNA biosynthetic process; part of transcription by RNA polymerase II
Aspect: biological process
Evidence codes: IEA electronic annotation

Genes annotated directly (3):
- NELFA (negative elongation factor complex member A): involved in, IEA
- SUPT4H1 (SPT4 homolog, DSIF elongation factor subunit): involved in, IEA
- NELFCD (negative elongation factor complex member C/D): involved in, IEA
